# PMC5364060-NIHMS808256-supplement-supp table1.xlsx-ES Pathway Up - Genes-Hedehog Signaling

Organism: Homo sapiens
Source: Enrichr library Rummagene signatures
Set type: gene sets mined from supplementary tables of open-access papers
Resource: https://rummagene.com/

Labelled up (11):
- CDK5R1 (cyclin dependent kinase 5 regulatory subunit 1)
- LDB1 (LIM domain binding 1)
- MYH9 (myosin heavy chain 9)
- NRP2 (neuropilin 2)
- PML (PML nuclear body scaffold)
- RTN1 (reticulon 1)
- SHH (sonic hedgehog signaling molecule)
- THY1 (Thy-1 cell surface antigen)
- TLE1 (TLE family member 1, transcriptional corepressor)
- UNC5C (unc-5 netrin receptor C)
- VLDLR (very low density lipoprotein receptor)

Study: PMC5364060
